purine ribonucleotide biosynthetic process
Bos taurus, Gene Ontology annotations

The chemical reactions and pathways resulting in the formation of a purine ribonucleotide, a compound consisting of ribonucleoside (a purine base linked to a ribose sugar) esterified with a phosphate group at either the 3' or 5'-hydroxyl group of the sugar.

Identifier: GO:0009152
Synonyms: purine ribonucleotide anabolism; purine ribonucleotide biosynthesis; purine ribonucleotide formation; purine ribonucleotide synthesis
Parent terms: is a purine nucleotide biosynthetic process; is a purine ribonucleotide metabolic process; is a ribonucleotide biosynthetic process
Child terms with annotated genes: AMP biosynthetic process (11); cAMP biosynthetic process (10); ADP biosynthetic process (4); GMP biosynthetic process (12); cGMP biosynthetic process (12); GTP biosynthetic process (10); IMP biosynthetic process (11); ATP biosynthetic process (29); ITP biosynthetic process (2); GDP biosynthetic process (1); 3'-phosphoadenosine 5'-phosphosulfate biosynthetic process (2); XMP biosynthetic process (6); purine ribonucleotide salvage (9)
Aspect: biological process
Evidence codes: IEA electronic annotation

Genes annotated directly (1):
- ADSL (adenylosuccinate lyase): involved in, IEA

Further genes annotated to more specific terms (84):
A0A3Q1M7G3, A0AAA9S5Y6, A0AAA9TPG3, A0ABI0NZB8, ADA, ADCY1, ADCY10, ADCY2, ADCY3, ADCY4, ADCY5, ADCY6, ADCY7, ADCY8, ADCY9, ADK, ADSS1, ADSS2, AK1, AK2, AK3, AK4, AMPD1, AMPD2, AMPD3,
APRT, ATIC, ATP5F1A, ATP5F1B, ATP5F1C, ATP5F1D, ATP5F1E, ATP5MC1, ATP5MC2, ATP5MC3, ATP5ME, ATP5MF, ATP5MG, ATP5PB, ATP5PD, ATP5PF, ATP5PO, ATP6, ATP8, COX11, E1BA06, GART, GMPS, GUCY1A1, GUCY1A2,
GUCY1B1, GUCY2C, GUCY2D, GUCY2F, GUK1, HPRT1, IMPDH1, IMPDH2, LOC101906916, LOC132343201, LOC132345003, LOC132345191, LOC788745, NME1, NME2, NME3, NME4, NME5, NME6, NME7, NME9, NPPA, NPPB, NPPC, NPR1,
NPR2, NUDT2, PAICS, PAPSS1, PAPSS2, PFAS, PPAT, SLC25A13, TGFB1
